GOCC_LATERAL_PLASMA_MEMBRANE
Homo sapiens, MSigDB 2026.2.Hs, GO cellular component

lateral plasma membrane

Exact source: GO:0016328

Members (72):
- ANXA1 (annexin A1)
- TBCD (tubulin folding cofactor D)
- CLDN3 (claudin 3)
- NKD2 (NKD inhibitor of Wnt signaling pathway 2)
- MYO1C (myosin IC)
- SLC30A5 (solute carrier family 30 member 5)
- MYO1A (myosin IA)
- PTPRO (protein tyrosine phosphatase receptor type O)
- FZD3 (frizzled class receptor 3)
- CLDN15 (claudin 15)
- CLDN4 (claudin 4)
- MTCL1 (microtubule crosslinking factor 1)
- SLC16A1 (solute carrier family 16 member 1)
- CLDN1 (claudin 1)
- NUMA1 (nuclear mitotic apparatus protein 1)
- ATP6V1B1 (ATPase H+ transporting V1 subunit B1)
- SLC12A2 (solute carrier family 12 member 2)
- MPP4 (MAGUK p55 scaffold protein 4)
- ANXA9 (annexin A9)
- ATP1B2 (ATPase Na+/K+ transporting subunit beta 2)
- CLDN18 (claudin 18)
- SNTA1 (syntrophin alpha 1)
- RAB13 (RAB13, member RAS oncogene family)
- APC (APC regulator of Wnt signaling pathway)
- CLDN5 (claudin 5)
- AXIN1 (axin 1)
- CLDN7 (claudin 7)
- SCN5A (sodium voltage-gated channel alpha subunit 5)
- SLC6A9 (solute carrier family 6 member 9)
- ERBB3 (erb-b2 receptor tyrosine kinase 3)
- SPTAN1 (spectrin alpha, non-erythrocytic 1)
- SLC26A7 (solute carrier family 26 member 7)
- C1QTNF5 (C1q and TNF related 5)
- TMEM114 (transmembrane protein 114)
- ATP1A1 (ATPase Na+/K+ transporting subunit alpha 1)
- CORO1C (coronin 1C)
- PPL (periplakin)
- ARL2 (ARF like GTPase 2)
- NSG1 (neuronal vesicle trafficking associated 1)
- SLC22A1 (solute carrier family 22 member 1)
- DRD2 (dopamine receptor D2)
- SLC26A5 (solute carrier family 26 member 5)
- FGF13 (fibroblast growth factor 13)
- DVL1 (dishevelled segment polarity protein 1)
- PPP2R1A (protein phosphatase 2 scaffold subunit Aalpha)
- ABCC1 (ATP binding cassette subfamily C member 1 (ABCC1 blood group))
- EPCAM (epithelial cell adhesion molecule)
- DMD (dystrophin)
- DSG1 (desmoglein 1)
- MARK2 (microtubule affinity regulating kinase 2)
- CTNNB1 (catenin beta 1)
- ATP1B1 (ATPase Na+/K+ transporting subunit beta 1)
- IQGAP1 (IQ motif containing GTPase activating protein 1)
- POPDC1 (popeye domain cAMP effector 1)
- VANGL2 (VANGL planar cell polarity protein 2)
- SLC16A3 (solute carrier family 16 member 3)
- IQGAP3 (IQ motif containing GTPase activating protein 3)
- VANGL1 (VANGL planar cell polarity protein 1)
- MPP7 (MAGUK p55 scaffold protein 7)
- CLDN12 (claudin 12)
- KCNB1 (potassium voltage-gated channel subfamily B member 1)
- DVL2 (dishevelled segment polarity protein 2)
- DLG1 (discs large MAGUK scaffold protein 1)
- AKAP7 (A-kinase anchoring protein 7)
- GNA12 (G protein subunit alpha 12)
- ANK3 (ankyrin 3)
- TACSTD2 (tumor associated calcium signal transducer 2)
- CDH1 (cadherin 1)
- CEACAM1 (CEA cell adhesion molecule 1)
- GJA1 (gap junction protein alpha 1)
- PKD1 (polycystin 1, transient receptor potential channel interacting)
- GPSM2 (G protein signaling modulator 2)
